Organism: Caenorhabditis elegans
Source: WormEnrichr library Phenotypes WormBase 2018
Set type: genes associated with a phenotype

Genes (58):
- scrm-4 (Phospholipid scramblase)
- his-25 (Histone H3)
- vps-39 (CNH domain-containing protein;Vacuolar protein sorting-associated protein 39 homolog)
- his-56 (Histone H4)
- his-16 (Histone H2A)
- his-42 (Histone H3)
- misc-1 (Mitochondrial 2-oxoglutarate/malate carrier protein)
- ced-1 (Cell death abnormality protein 1)
- his-12 (Histone H2A)
- Y41G9A.5 (Prion-like-(Q/N-rich)-domain-bearing protein)
- let-607 (CREB-H transcription factor homolog let-607)
- tat-3 (Phospholipid-transporting ATPase)
- his-11 (Histone H2B 1)
- cdl-1 (Histone RNA hairpin-binding protein)
- ced-10 (Ras-related protein ced-10)
- tat-4 (Phospholipid-transporting ATPase)
- vps-18 (Vacuolar protein sorting-associated protein 18 homolog)
- his-13 (Histone H3)
- cup-5 (Polycystin cation channel PKD1/PKD2 domain-containing protein)
- ced-2 (Cell death abnormality protein 2;SH3 domain-containing protein)
- bir-1 (Chromosomal passenger complex protein bir-1)
- scrm-7 (Phospholipid scramblase)
- vps-13A (Vacuolar protein sorting-associated protein 13)
- F46A8.9 (pseudo)
- his-9 (Histone H3)
- dyn-1 (Dynamin)
- sand-1 (Vacuolar fusion protein MON1 homolog)
- abi-1 (SH3 domain-containing protein)
- scrm-5 (Phospholipid scramblase)
- K08D10.18 (pseudo)
- his-46 (Histone H4)
- lgg-1 (Protein lgg-1)
- tat-5 (Phospholipid-transporting ATPase;putative phospholipid-transporting ATPase tat-5)
- ced-12 (Cell death abnormality protein 12)
- rme-8 (J domain-containing protein)
- nrf-5 (Nose resistant to fluoxetine protein 5)
- tat-1 (Phospholipid-transporting ATPase tat-1)
- gex-2 (Cytoplasmic FMR1-interacting protein homolog)
- his-44 (Histone H2B 1)
- scrm-8 (Phospholipid scramblase)
- scrm-2 (Phospholipid scramblase)
- txdc-9 (Thioredoxin domain-containing protein 9)
- F56A11.6 (uncharacterized protein)
- tfg-1 (Protein tfg-1)
- his-43 (Histone H2A)
- his-15 (Histone H2B 1)
- vps-34 (Phosphatidylinositol 3-kinase catalytic subunit type 3)
- vps-16 (Vacuolar protein sorting-associated protein 16 homolog)
- prmt-5 (Protein arginine N-methyltransferase 5)
- scrm-3 (Phospholipid scramblase)
- his-64 (Histone H4)
- scrm-6 (Phospholipid scramblase)
- piki-1 (Phosphatidylinositol 3-kinase piki-1)
- mtm-1 (Phosphatidylinositol-3,5-bisphosphate 3-phosphatase mtm-1)
- tat-2 (Phospholipid-transporting ATPase)
- ced-7 (ABC transporter ced-7;ABC transporter domain-containing protein)
- ced-5 (Dedicator of cytokinesis protein 1)
- scrm-1 (Phospholipid scramblase)

Set: accumulated cell corpses WBPhenotype:0000241
